Gene set: pklr
Organism: Homo sapiens
Source: Harmonizome dataset GeneRIF Biological Term Annotations
Set type: biological term
Association: gene-biological term associations from literature-supported statements describing functions of genes
Measurement: association by literature curation
pyruvate kinase, liver and RBC. The protein encoded by this gene is a pyruvate kinase that catalyzes the transphosphorylation of phohsphoenolpyruvate into pyruvate and ATP, which is the rate-limiting step of glycolysis. Defects in this enzyme, due to gene mutations or genetic variations, are the common cause of chronic hereditary nonspherocytic hemolytic anemia (CNSHA or HNSHA). Multiple transcript variants encoding different isoforms have been found for this gene. [provided by RefSeq, Jul 2008] (NCBI Entrez Gene Database, 5313)

Genes (3):
- GBA1 (glucosylceramidase beta 1)
- NTRK1 (neurotrophic receptor tyrosine kinase 1)
- PKLR (pyruvate kinase L/R)
